Organism: Homo sapiens
Source: miEAA, GO Annotations mature

microRNAs (1):
- hsa-miR-210-3p

microRNA set: positive regulation of glucose catabolic process to lactate via pyruvate (GO:1904025)
